Organism: Gallus gallus
Source: miRDB v6.0
Method: targets predicted by MirTarget, scored from 50 to 100; a score above 80 is most likely real

Predicted targets, score 80 to 90 (16):
- ATP1B4 (ATPase Na+/K+ transporting family member beta 4)
- BTG4 (BTG anti-proliferation factor 4)
- CLUL1 (clusterin like 1)
- CNKSR2 (connector enhancer of kinase suppressor of Ras 2)
- FUT9 (fucosyltransferase 9)
- HACD3 (3-hydroxyacyl-CoA dehydratase 3)
- LECT1 (leukocyte cell derived chemotaxin 1)
- MTHFR (methylenetetrahydrofolate reductase)
- NF1 (neurofibromin 1)
- PCASP2 (paracaspase 2)
- PCYT1B (phosphate cytidylyltransferase 1, choline, beta)
- PDE7A (phosphodiesterase 7A)
- RHBDD2 (rhomboid domain containing 2)
- RSPH14 (radial spoke head 14 homolog)
- SNCAIP (synuclein alpha interacting protein)
- VKORC1L1 (vitamin K epoxide reductase complex subunit 1 like 1)

Predicted targets, score 90 to 100 (6):
SLC26A4 ARL3 LYG4 WDR48 PPP4R3A VAV3

Transcript models since retired from RefSeq, score 80 or more (11):
XM_015288813, XM_415769, XM_015274672, XM_015298002, XM_015276923, XM_015278302, XM_417645, XM_015288829, XM_015280823, XM_015297292, XM_015272648

microRNA: gga-miR-12233-5p
